Organism: Aspergillus nidulans FGSC A4
Source: Gene Ontology annotations
Aspect: cellular component
Further genes annotated only to more specific terms: 3679
Evidence codes: IEA electronic annotation

Genes annotated directly: located in, IEA (6):
- ANIA_06585 (ATP-dependent RNA helicase ECM16)
- ANIA_06732 (putative cytokinesis EF-hand protein Cdc4)
- ANIA_04803 (40S ribosomal uS4 domain-containing protein)
- swr1 (protein swr1)
- ANIA_01363 (putative ATP dependent RNA helicase)
- rgsC (protein rgsC)

GO term: organelle
Organized structure of distinctive morphology and function. Includes the nucleus, mitochondria, plastids, vacuoles, vesicles, ribosomes and the cytoskeleton, and prokaryotic structures such as anammoxosomes and pirellulosomes. Excludes the plasma membrane.
Identifier: GO:0043226
Parent terms: is a cellular anatomical structure
Child terms with annotated genes: organellar ribosome (52); membrane-bounded organelle (3427); membraneless organelle (935); intracellular organelle (3682); organelle lumen (604); organelle membrane contact site (15)
